# glycine biosynthetic process

Organism: Canis lupus familiaris
Source: Gene Ontology annotations
Aspect: biological process
Evidence codes: IBA biological aspect of ancestor; IEA electronic annotation

The chemical reactions and pathways resulting in the formation of glycine, aminoethanoic acid.

Genes annotated directly (5):
- SHMT2 (serine hydroxymethyltransferase 2): involved in, IEA; IBA
- THA1 (threonine aldolase 1): involved in, IBA; IEA
- AGXT (alanine--glyoxylate and serine--pyruvate aminotransferase): involved in, IBA; IEA
- SHMT1 (serine hydroxymethyltransferase 1): involved in, IEA; IBA
- AGXT2 (alanine--glyoxylate aminotransferase 2): involved in, IEA

Identifier: GO:0006545
Synonyms: glycine anabolism; glycine biosynthesis; glycine formation; glycine synthesis
Parent terms: is a glycine metabolic process; is a serine family amino acid biosynthetic process; is a proteinogenic amino acid biosynthetic process
